# PMC7935918-41598 2021 84338 MOESM1 ESM.xlsx-ST12-Unnamed 0 KLF6

Organism: Homo sapiens
Source: Enrichr library Rummagene transcription factors
Set type: gene sets mined from supplementary tables of open-access papers
Resource: https://rummagene.com/

Genes (262):
DGKB ITGA2 GABRG3 FASN GPD1L PDP2 C2 GNAI1 NGF HSP90AA1 FLT1 IL6 DGKQ GHRH MMP2 TRPC7 PDP1 VAMP4 MAPK11 ACTA1 NOTCH1 COX6A1 CAV1 GABRA6 TNFSF10
SPTAN1 GPAT4 SEC24B HACD1 MAN1C1 MLH3 UQCRH BSG MAPK14 SDC2 TGFB3 ITPR3 PPP2CA BLM MAP4K5 HSPA2 MGAT3 SLC30A7 NDUFB4 DGKI ELP1 SLC16A1 AIFM1 AGPAT2 MND1
PIK3CA CAPN2 NDUFB6 LPIN1 UQCRHL PTK2 ARHGEF7 GABRB2 DUSP7 GNG7 ARHGEF10 B4GALT5 MRE11 STX7 IL1RAP CD8A PRKY NDUFB5 PROS1 GABRA2 MAN2A1 MAP3K1 TNFRSF1B NDUFB8 RPA1
EXOC3 MAP4K3 TANK MLH1 RBBP8 ROCK1 LAMA3 MYLK PPP2CB NDUFA1 PRKACB SEC24D SEC23A TRADD ATP5F1B ELOVL7 RPA2 LMAN1 NBN TAB1 PCSK1 HSP90AA4P CFI CREB1 CASP6
NDUFS2 HSPA4 ITPR2 NDUFB9 ALDH1A1 GHRHR GLRA2 TAB2 ELOVL4 H2AZ1 STAT1 MSH4 RFFL CRADD NFYC VIP ARHGEF4 EZR SLC16A3 BCO1 ATP5PD PAK2 CAV2 BRCA2 MGAT4B
AKT3 H3-3A MADD STX16 NDUFS8 RAD50 SLIT2 NFKBIA GABRB3 NDUFV1 CASP3 CFLAR ELOVL6 DAGLB SDCBP ATM MAP2K4 RPS6KA1 C7 HADHA STX2 RAD51 ARHGEF12 RDH5 APP
DFFB MAN1A1 COX6C PRKCI PPP3CB CASP9 PRKX RPS6KA5 ELOVL1 PRKCE TNFAIP3 PRKAR1B GABRA5 RETSAT HCK ARHGEF9 NDUFA12 ARHGEF3 STX12 DFFA GLP1R DLD SMPD2 NDUFV3 NDUFB1
SNAP47 GPD1 PRKCD STIP1 C1QA GNG12 ATF1 MYD88 TGFB2 GLRA3 HSPA8 GSN SNAP29 PCSK2 TAPBP C1QB YOD1 GABRR1 DGKH MGAT5 PPP3R1 NDUFA8 RAB27A LYN F2R
ST6GAL1 GCG PECR GNAQ GNG11 GABRA1 EXOC4 MAPK8 SQSTM1 PPP3CA CASK ADCYAP1 NFYA B4GALT6 KIF5B CD74 CASP2 TNFRSF1A GNGT2 PDK4 HSPA5 ELOVL5 MAP4K4 RIPK1 IL1R1
GABRR2 CALR EXOC2 NDUFS5 GABRG2 GLRB RDH10 PRKCH ACAA1 H3-5 MYO5A B2M NDUFS7 ALDH1A2 MASP1 RDH8 SDHC DGKD YES1 IRAK4 PRKAR2A NRK HACD2 ACSL4 GNA13
PIK3CB CTSS NDUFB10 DUSP3 COXFA4 MCFD2 EXOG DHRS3 ENDOD1 ARHGDIB RPS6KA3 EPB41

Study: PMC7935918
